Organism: Homo sapiens
Source: Enrichr library BioPlex 2017
Set type: proteins that physically interact with the named protein or belong to its complex
Resource: http://bioplex.hms.harvard.edu/

Genes (15):
ZFC3H1, MAPK14, KLHL2, VTN, TP53, APEX2, ZNF669, GLMN, ZNF408, CETN1, CASQ2, LGALS3BP, SSX2, ZNF263, KLHL28

Gene set: CUL7
